SAGA-type complex
Homo sapiens, Gene Ontology annotations

A histone acetyltransferase complex that acetylates nucleosomal histones H2B, H3, or H4 and is required for the expression of a subset of Pol II-transcribed genes. This complex includes the acetyltransferases GCN5/KAT2A or PCAF/KAT2B, several proteins of the ADA, SGF and SPT families, and several TBP-associate proteins (TAFs).

Identifier: GO:0070461
Synonyms: SAGA family complex
Parent terms: is a histone acetyltransferase complex
Child terms with annotated genes: SAGA complex (25); transcription factor TFTC complex (18); SLIK (SAGA-like) complex (2); ATAC complex (14)
Aspect: cellular component
Evidence codes: IBA biological aspect of ancestor; IDA direct assay; IEA electronic annotation

Genes annotated directly (7):
- SUPT20H (SPT20 homolog, SAGA complex component): part of, IDA PMID:18838386
- TADA1 (transcriptional adaptor 1): part of, IEA
- TADA2A (transcriptional adaptor 2A): part of, IBA
- ENY2 (ENY2 transcription and export complex 2 subunit): part of, IEA
- SGF29 (SAGA complex associated factor 29): part of, IDA PMID:18838386; IDA PMID:20850016
- ATXN7L3 (ataxin 7 like 3): part of, IEA
- TADA2B (transcriptional adaptor 2B): part of, IDA PMID:18838386; IBA; IEA

Further genes annotated to more specific terms (32):
MAP3K7 SUPT20HL2 TAF5 POLE3 SF3B3 TAF12 POLE4 TAF6 TAF5L SUPT7L ZZZ3 SUPT20HL1 KAT2A YEATS2 SUPT3H DR1 TAF10 TAF6L TAF2 TAF9 TRRAP TAF7 KAT14 MBIP WDR5
TADA3 SF3B5 TAF4 TAF9B ATXN7 KAT2B USP22
